Pterygium
Homo sapiens, Enrichr library DisGeNET

Set type: genes associated with a disease
Resource: https://www.disgenet.org

Genes (70):
IL6, LOX, MMP2, MIR145, AHSA1, MIR200C, PLOD2, IFNA2, PECAM1, MAPK1, G6PD, EGFR, S100A8, TERT, LYVE1, FN1, CDKN2A, RNF19A, CRK, RIPK4, LOXL1, CXCL8, TIMP2, TP53, PHGDH,
SMN1, ANGPTL4, MIR215, MYC, EGF, GRAP2, MMP1, ST3GAL3, CXCR4, IGFBP3, CHRNG, LRP1, PRDX2, MAPK14, ANG, POLDIP2, MIR200A, FLT1, VEGFC, PMAIP1, MMP3, PLAU, MMP9, SMN2, FBN1,
EFEMP1, MIR429, VEGFA, MEPE, SPARC, KDR, ACE, FKBP10, IRF6, LDLR, IL4, AIMP2, BCL2, S100A9, HBEGF, HMGB1, CXCL12, ELN, FBLN5, IGFBP2
